# Keratosis pilaris

Organism: Homo sapiens
Source: DisGeNET, all sources
Class: Acquired Abnormality

Score 0.1 to 0.3 (12):
MBTPS2, BRAF, GJA1, KRT16, KRT81, KRT83, KRT86, LRP1, NRAS, SOS1, WNT10A, KDF1

Score below 0.1, mostly text-mined (18):
FLG BTG1 COL6A1 COL6A2 COL6A3 KISS1 KRT5 MLH1 MSH2 PTPN11 SAT1 ST11 ABCA12 SGSM3 COL6A5 LAMA1 CBX3P2 LRP1-AS

UMLS: C0263383
